Organism: Homo sapiens
Source: GenCC gene-disease validity submissions

Genes (1):
- PTGDR (prostaglandin D2 receptor): limited (autosomal dominant, PanelApp Australia)

Disease: asthma-related traits, susceptibility to, 1
Identifier: MONDO:0011805
